Disease: blepharocheilodontic syndrome 1
Species: Homo sapiens
Database: Rat Genome Database disease ontology annotations
Description: A blepharocheilodontic syndrome that has material basis in heterozygous mutation in the CDH1 gene on chromosome 16q22.
Identifier: DOID:0080345
Synonyms: BCDS1
Parent terms: is a blepharocheilodontic syndrome
Evidence codes: IAGP association of genotype and phenotype

Genes annotated directly (1):
- CDH1 (cadherin 1): IAGP from ClinVar; IAGP from OMIM; IAGP from ClinVar PMID:11747475; 7 more
